# congenital nongoitrous hypothyroidism 8

Organism: Homo sapiens
Source: Rat Genome Database disease ontology annotations
Evidence codes: IAGP association of genotype and phenotype

A congenital hypothyroidism characterized by relatively mild central hypothyroidism that has material basis in heterozygous or hemizygous mutation in the TBL1X gene on chromosome Xp22.3-p22.2.

Genes annotated directly (1):
- TBL1X (transducin beta like 1 X-linked): IAGP from OMIM; IAGP from ClinVar PMID:25741868; IAGP from ClinVar PMID:28492532

Identifier: DOID:0111837
Synonyms: CHNG8; TBL1X-related condition
Parent terms: is a autosomal dominant disease; is a Congenital Nongoitrous Hypothyroidism
